GONADAL DISEASE
Homo sapiens, Enrichr library Jensen DISEASES Curated 2025

Set type: genes associated with a disease
Resource: http://diseases.jensenlab.org/

Genes (109):
AARS2 AKT1 AMH AMHR2 ANOS1 AOPEP AR AXL BARD1 BMP15 BNC1 BRCA1 BRCA2 BRIP1 C14orf39 CBX2 CCDC141 CDH1 CHD7 CHEK2 CTNNB1 CYP19A1 DENND1A DHH DHX37
DIAPH2 DMRT1 DUSP6 ERBB4 ERCC6 FANCM FEZF1 FGF17 FGF8 FGFR1 FIGLA FLRT3 FMR1 FOXL2 FSHB FSHR FTHL17 FTO GATA4 GDF9 GNRH1 HFM1 HMGA2 HS6ST1 HSD17B3
HSF2BP IL17RD INSR KRR1 LHCGR MAP3K1 MCM8 MEIOB MLH1 MRE11 MSH2 MSH4 MSH5 MSH6 NBN NDNF NOBOX NR0B1 NR3C1 NR5A1 NSMF OPCML PALB2 PIK3CA PMS2
POF1B PRKN PROK2 PROKR2 RAB5B RAD50 RAD51C RAD51D SEMA3A SEMA7A SHOX SMCHD1 SOX10 SOX3 SOX9 SPRY4 SRD5A2 SRY STAG3 STK11 SUOX SYCE1 SYCP2L TCF12 THADA
TOX3 TP53 TP63 WDR11 WNT4 WT1 XRCC2 YAP1 ZFPM2
